Organism: Homo sapiens
Source: Harmonizome dataset DISEASES Text-mining Gene-Disease Association Evidence Scores 2025
Set type: disease
Association: gene-disease associations from automated text-mining of biomedical literature
Measurement: association by text-mining

Genes (51):
DR1 ASCL3 IZUMO1 EEF1A1 IL5 IL4 MYH4 RNASE3 RCN1 HK3 RNASE2 IL13 COPS7A ATP12A ATP4A PVALB CRP IL9 CCL11 PLEKHF1 HKDC1 LEFTY1 ENO3 IL3 MEST
IL33R MRAP CHIT1 IL17A IFNG PDCL OCM CES2 TSLP MMP19 CRISP1 ST8SIA2 GHITM IL10 SRI INKA2 TPI1 IFT57 FIP1L1 CRISP2 GDI2 OGDH IL6 CCR3 IL4R
ARL6IP5

Set: Anisakiasis
A parasitic helminthiasis infectious disease that results_in infection located_in intestinal mucosa with larvae of the nematodes transmitted_by ingestion of raw or poorly cooked saltwater fish, has_material_basis_in Anisakis simplex or has_material_basis_in Pseudoterranova decipiens and has_symptom abdominal pain, has_symptom nausea and vomiting. Invasive anisakiasis results in the infection of omentum, pancreas, liver, and lung. (Human Disease Ontology, DOID_7033)
